Organism: Homo sapiens
Source: ChEA3 tissue library, prostate
Content: genes co-expressed with the factor in samples of this tissue

Co-expressed genes (300):
RP11-167N4.4, PRELID1P3, RP11-317F20.2, BANF1P3, CTB-1144G6.5, MARCKSL1P1, NDUFA3P2, AP000857.2, DDX10P1, RP11-399K21.5, OR10V3P, UCP3, KRT8P49, RP11-420K10.1, OR51H2P, CTD-2384B9.1, RP4-640E24.1, SDCBPP1, YY1P1, RPL23AP22, PHB1P9, RP11-691F15.1, OR11L1, RP11-697H9.5, RP11-208P4.1,
RP11-34E5.4, EIF4A1P11, LRRC18, RP11-472I20.6, EIF4A1P8, OR51T1, OR51C4P, OR52M1, ATP6V1G1P4, OR51R1P, EIF4A2P2, OR51B8P, RPL39P26, SDHCP2, RP11-484D2.3, RP11-432I13.6, OR51F2, OR51H1, CYCSP34, OR51G1, RP11-351O1.3, NBPF2P, NUTF2P5, RP11-295P9.2, PPIAP30,
RP11-474D14.2, OR51N1P, RP4-635A23.3, NODAL, RP11-397P13.7, NEBL, IGKV1OR10-1, RP11-494K3.2, RP11-255B23.1, RAB42P1, OR51F5P, COX6CP15, NUTM2HP, CTD-2381F24.1, RP11-549L6.2, RP11-568G11.5, PNLIPP1, RP11-504G3.4, RBM17P4, OR52J1P, OR51L1, AC024067.1, PPP1R1AP1, RP11-241I20.1, CACYBPP1,
HNRNPRP1, RPL12P31, MTCO2P23, OR51B2, OR2T35, AC018463.4, RP11-91P24.3, RP11-438N5.4, RP11-137L10.5, OR51I1, RP11-119F7.3, OR14K1, ANKRD30BP3, RP11-205A8.3, RP11-293G6__B.8, GLRX3P2, CROCCP5, RP1-102G20.2, RP11-851M3.1, CYCSP28, TSHB, RNFT1P2, RP11-452K12.6, CLDN19, SMTNL1,
OR7M1P, RP11-301M17.2, SF3A3P1, OR52I1, RP11-541M12.3, AKR1B1P1, HDAC1P1, CUBNP3, DEFB108B, MMP26, RP11-882I15.1, KATNBL1P2, RP11-574K11.27, OR51P1P, LDHAL6FP, YPEL5P2, IL40, OR51A7, ZP1, RP11-809N8.5, RP11-631M21.7, OR51A4, H2AZP4, ELOBP4, SPA17P1,
MTATP8P1, OR51J1, RP11-809N8.6, SLC22A24, RP11-671E7.1, OR51A8P, OR52W1, RP11-730A19.9, SNRPGP5, RP11-666A1.4, APOBEC4, OR51A3P, RP11-349G13.1, OR51A6P, OR14I1, BTBD18, RP11-339B9.1, HNRNPA3P9, RPL5P30, CH25H, RP11-167P22.4, RP11-585F1.8, OR7E128P, SSX13P, OR13I1P,
FMO7P, NDUFA8P1, RP11-12J10.3, RP11-707G14.8, TPT1P10, CTD-2325K12.1, RP11-959F10.5, HMGB4, RP11-526K21.2, RP11-302K17.3, ACCSL, MS4A6E, RP11-296P7.4, OR5P1P, OR52R1, RP11-380G5.3, GPR52, CFL1P2, MROH9, CD5, HSPD1P14, TARDBPP2, XXBAC-B562F10.11, OR10V2P, RP4-635A23.4,
AP000662.9, RP11-517P14.7, OR52I2, OR5P2, RP11-183E9.2, NPAP1P3, AKR1C6P, CTD-2010I16.1, LDHAL6DP, MTCO3P42, MTCO3P39, NRBF2P5, SEC14L1P1, H3P36, RP11-326C3.16, OR5B21, CTD-3236F5.1, C11orf40, OR2X1P, SLC22A6, POU5F1P5, CTAGE7P, RP11-328J14.2, SHLD2P2, RP11-959F10.4,
ACER1, OR51A10P, RP11-330C7.4, SNX18P10, AC079781.7, RP11-397P13.6, ALDH7A1P4, RP11-114G11.3, OR52K2, AC107081.1, RP11-293B7.1, RP11-677N16.1, OR5P4P, OR7E117P, OR6L2P, FMO6P, RP11-142C4.4, CFHR1, OSTCP5, SERBP1P5, RPL35AP23, ZNF101P2, HMGB1P7, FREY1, UBQLN3,
AL356053.1, RP11-309P22.1, RP11-263C24.3, RP11-170L9.1, HNRNPA1P76, RAC1P7, OR2W5, AKR1B1P2, AC090625.1, SFTPA1, C11orf16, SAR1AP3, ART1, OR51F1, MTCO2P12, HNRNPA1P40, AC073657.1, RP11-611O2.2, KRT8P51, CCND2P1, RP11-19N8.3, OR5G1P, PHACTR2P1, GVINP2, SFR1P1,
MTND1P34, SLC25A18P1, OR2G6, SNRPCP14, FXYD6P2, AC026185.1, LINC00328-2P, WIZP1, FSHB, RP11-20E23.1, RP11-214N16.2, OR52J3, RP11-557J10.3, RP4-562D20.2, MRPS10P1, SLC22A8, RP11-490D19.8, TOMM22P5, RP11-51E20.1, R3HDML, KCNA4, TDRD5, OR2T29, RP11-377K22.2, AP000438.4,
RP11-244H18.4, RP11-467I20.5, CALCP, RPL7P36, RP11-179H18.8, RP11-1021O19.2, SNX18P25, OR52A5, EIF4BP2, RP11-146F11.2, TMEM72, RP11-310E22.6, NMNAT1P2, RP11-160H12.3, PDSS1P1, IFIT6P, RP11-338O1.3, PRPF38AP2, RPL36AP55, C1QTNF4, HMGN1P30, RP11-259F16.3, SFTPD, OR7E33P, RP11-395G17.1

Transcription factor: TBPL2 (TATA-box binding protein like 2)
